Organism: Homo sapiens
Source: Enrichr library lncHUB lncRNA Co-Expression
Set type: genes whose expression correlates most with the named gene across public RNA-seq samples
Resource: https://amp.pharm.mssm.edu/lnchub/

Genes (100):
- OR4C46 (olfactory receptor family 4 subfamily C member 46)
- DIRAS3 (DIRAS family GTPase 3)
- FAM221B (family with sequence similarity 221 member B)
- SLC35G4 (solute carrier family 35 member G4)
- DEFB118 (defensin beta 118)
- ZNF653 (zinc finger protein 653)
- TMEM74B (transmembrane protein 74B)
- KCNK16 (potassium two pore domain channel subfamily K member 16)
- OR1A2 (olfactory receptor family 1 subfamily A member 2)
- SCGN (secretagogin, EF-hand calcium binding protein)
- FGF6 (fibroblast growth factor 6)
- DKKL1 (dickkopf like acrosomal protein 1)
- DMRTC1 (DMRT like family C1)
- TMEM179 (transmembrane protein 179)
- OR6M1 (olfactory receptor family 6 subfamily M member 1)
- UCN3 (urocortin 3)
- FFAR1 (free fatty acid receptor 1)
- ERO1B (endoplasmic reticulum oxidoreductase 1 beta)
- USP27X (ubiquitin specific peptidase 27 X-linked)
- PTOV1 (PTOV1 extended AT-hook containing adaptor protein)
- RPL9 (ribosomal protein L9)
- ELOF1 (elongation factor 1)
- RPL18 (ribosomal protein L18)
- DMRTC1B (DMRT like family C1B)
- ARX (aristaless related homeobox)
- ACTRT1 (actin related protein T1)
- GOLGA6D (golgin A6 family member D)
- CYLC2 (cylicin 2)
- GOLGA6B (golgin A6 family member B)
- DEFB128 (defensin beta 128)
- GRP (gastrin releasing peptide)
- SLC35G3 (solute carrier family 35 member G3)
- PROP1 (PROP paired-like homeobox 1)
- PTPRN (protein tyrosine phosphatase receptor type N)
- OR2AP1 (olfactory receptor family 2 subfamily AP member 1)
- RPS27 (ribosomal protein S27)
- TAS2R39 (taste 2 receptor member 39)
- ASB12 (ankyrin repeat and SOCS box containing 12)
- GOLGA8F (golgin A8 family member F)
- PITX3 (paired like homeodomain 3)
- ASB15 (ankyrin repeat and SOCS box containing 15)
- GJD4 (gap junction protein delta 4)
- TMEM225 (transmembrane protein 225)
- OR14J1 (olfactory receptor family 14 subfamily J member 1)
- CATSPER4 (cation channel sperm associated 4)
- OR2B3 (olfactory receptor family 2 subfamily B member 3)
- LIN7B (lin-7 cell polarity scaffold B)
- ATP2A3 (ATPase sarcoplasmic/endoplasmic reticulum Ca2+ transporting 3)
- ZMAT5 (zinc finger matrin-type 5)
- CTXN2 (cortexin 2)
- SSBP4 (single stranded DNA binding protein 4)
- GIPR (gastric inhibitory polypeptide receptor)
- PCDHB1 (protocadherin beta 1)
- SYT5 (synaptotagmin 5)
- RTBDN (retbindin)
- TEX54 (testis expressed 54)
- SLC19A4P (solute carrier family 19 member 4, pseudogene)
- CABP7 (calcium binding protein 7)
- OR9Q1 (olfactory receptor family 9 subfamily Q member 1)
- KRTAP27-1 (keratin associated protein 27-1)
- OR4C3 (olfactory receptor family 4 subfamily C member 3)
- WNT4 (Wnt family member 4)
- CFC1B (cryptic, EGF-CFC family member 1B)
- SEC14L3 (SEC14 like lipid binding 3)
- FAM131C (family with sequence similarity 131 member C)
- OR51I1 (olfactory receptor family 51 subfamily I member 1)
- ABCC8 (ATP binding cassette subfamily C member 8)
- UBE2M (ubiquitin conjugating enzyme E2 M)
- TCP11X1 (t-complex 11 family, X-linked 1)
- REM2 (RRAD and GEM like GTPase 2)
- HSPA6 (heat shock protein family A (Hsp70) member 6)
- PNMA6F (PNMA family member 6F)
- C22orf42 (chromosome 22 open reading frame 42)
- DAOA (D-amino acid oxidase activator)
- GOLGA6C (golgin A6 family member C)
- SST (somatostatin)
- LY6H (lymphocyte antigen 6 family member H)
- TEX50 (testis expressed 50)
- SLC35G5 (solute carrier family 35 member G5)
- PCSK1N (proprotein convertase subtilisin/kexin type 1 inhibitor)
- GAD2 (glutamate decarboxylase 2)
- LENG1 (leukocyte receptor cluster member 1)
- P2RY11 (purinergic receptor P2Y11)
- ERLN (endoregulin)
- SPATA3 (spermatogenesis associated 3)
- TPTE2 (transmembrane phosphoinositide 3-phosphatase and tensin homolog 2)
- CBLL2 (Cbl proto-oncogene like 2)
- SMIM32 (small integral membrane protein 32)
- TAAR5 (trace amine associated receptor 5)
- CASR (calcium sensing receptor)
- CFC1 (cryptic, EGF-CFC family member 1)
- MEP1B (meprin A subunit beta)
- RPH3AL (rabphilin 3A like (without C2 domains))
- OR8H3 (olfactory receptor family 8 subfamily H member 3)
- CFAP96 (cilia and flagella associated protein 96)
- NFILZ (NFIL3 like basic leucine zipper)
- OR4K2 (olfactory receptor family 4 subfamily K member 2)
- OR5W2 (olfactory receptor family 5 subfamily W member 2)
- TRPM5 (transient receptor potential cation channel subfamily M member 5)
- IAPP (islet amyloid polypeptide)

Set: LINC00363
